ZNF646 (Homo sapiens): relations recorded in MSigDB transcription factor motif sets

ZNF646 has its expression controlled by ELF1; ELK1; ETS2; ETV7; GABPA; GABPB2; HNF1A; LEF1; MAZ; NRF1; PAX2; REPIN1; RFX1; SOX5; SOX9; SP1; SRY; TCF12; TFAP4; YY1; ZBTB14.